enzyme regulator activity
Candida parapsilosis CDC317, Gene Ontology annotations

A molecular function regulator that modulates a catalytic activity.

Identifier: GO:0030234
Synonyms: catalytic regulator activity; enzyme modulator
Parent terms: is a molecular function regulator activity
Child terms with annotated genes: enzyme inhibitor activity (5); enzyme activator activity (28); cyclase regulator activity (1); kinase regulator activity (13); phosphatase regulator activity (10); ubiquitin-protein transferase regulator activity (3); nucleoside-triphosphatase regulator activity (20); peptidase regulator activity (1); acetolactate synthase regulator activity (1)
Aspect: molecular function
Evidence codes: IEA electronic annotation

Genes annotated directly: enables, IEA (5):
CPAR2_802500 RPN2 DPM2 RPN3 RPN1

Further genes annotated to more specific terms (52):
- KEX2 (kexin)
- CPAR2_107710 (uncharacterized protein)
- MOB1 (Mob1p)
- CDH1 (Cdh1p)
- RHB1 (putative GTPase)
- CLB2 (B-type cyclin)
- CPAR2_106790 (uncharacterized protein)
- CPAR2_103020 (uncharacterized protein)
- ILV6 (acetolactate synthase regulatory subunit)
- TFB3 (TFIIH/NER complex subunit)
- SDS22 (type 1 protein phosphatase-activating protein)
- CNB1 (calcineurin regulatory subunit B)
- CKB2 (casein kinase 2 regulatory subunit)
- CPAR2_500800 (uncharacterized protein)
- CPAR2_400740 (uncharacterized protein)
- CPAR2_204410 (uncharacterized protein)
- CDC20 (ubiquitin-protein transferase activating protein)
- CPAR2_405650 (uncharacterized protein)
- CPAR2_704240 (uncharacterized protein)
- LTE1 (mitotic regulator)
- TSC2 (Tsc2p)
- GCN1 (Gcn1p)
- CPAR2_108820 (uncharacterized protein)
- CPAR2_700430 (type 1 protein phosphatase-activating protein YPI1)
- CPAR2_802540 (ribosome dissociation factor)
- GPA2 (guanine nucleotide-binding protein subunit alpha)
- NPR2 (nitrogen permease regulating protein)
- CPAR2_107170 (uncharacterized protein)
- CPAR2_700300 (uncharacterized protein)
- DAP1 (Dap1p)
- CPAR2_808940 (GTPase-activating protein)
- BCY1 (cAMP-dependent protein kinase regulatory subunit)
- YRB1 (Ran GTPase-binding protein)
- CPAR2_503300 (peptidylprolyl isomerase)
- CPAR2_303490 (peptide alpha-N-acetyltransferase complex A subunit)
- SPO7 (Nem1-Spo7 phosphatase regulatory subunit)
- CPAR2_700290 (uncharacterized protein)
- CDC42 (Rho family GTPase)
- DCK1 (guanine nucleotide exchange factor DCK1)
- SEC12 (Sec12p)
- CKS1 (cyclin-dependent protein kinase regulatory subunit)
- GDI1 (Gdi1p)
- ERF1 (translation termination factor eRF1)
- CPAR2_504120 (uncharacterized protein)
- RRD1 (peptidylprolyl isomerase)
- PFY1 (profilin)
- CPAR2_205510 (uncharacterized protein)
- DBF4 (protein serine/threonine kinase activating protein)
- BEM2 (Bem2p)
- CPAR2_106810 (TFIIH complex kinase subunit)
- CPAR2_406200 (uncharacterized protein)
- CPAR2_102450 (phosphatase regulator)
